Phenotype: enhanced paired-pulse facilitation
Species: Mus musculus
Database: Mouse Genome Informatics, Mammalian Phenotype annotations of single-gene genotypes
Description: increase in the response of central synapses when activated twice in rapid succession; indicative of defects in short-term plasticity due to greater increase of neurotransmitter release at the second stimulus
Identifier: MP:0002919
Synonyms: enhanced paired pulse facilitation; enhanced PPF
Parent terms: is a abnormal paired-pulse facilitation

Genes whose perturbation gives this phenotype (35):
- Cacna1a (calcium channel, voltage-dependent, P/Q type, alpha 1A subunit): Cacna1a<tg-rol>/Cacna1a<tg-rol> PMID:12040045
- Chrd (chordin): Chrd<tm1Emdr>/Chrd<tm1Emdr> PMID:17634368
- Rims1 (regulating synaptic membrane exocytosis 1): Rims1<tm1Sud>/Rims1<tm1Sud> PMID:11797009; Rims1<tm3.1Sud>/Rims1<tm3.1Sud> PMID:19074017
- Gdi1 (GDP dissociation inhibitor 1): Gdi1<tm1Toni>/Y PMID:18829665; Gdi1<tm1Ytk>/Gdi1<tm1Ytk> PMID:11027356
- Fgf22 (fibroblast growth factor 22): Fgf22<tm1Dgen>/Fgf22<tm1Dgen> PMID:20505669
- Ptn (pleiotrophin): Ptn<tm1Rau>/Ptn<tm1Rau> PMID:11414790
- Snap91 (synaptosomal-associated protein 91): Snap91<tm1.1Tmar>/Snap91<tm1.1Tmar> PMID:26412491
- Slc8a2 (solute carrier family 8 (sodium/calcium exchanger), member 2): Slc8a2<tm1(cre)Hssh>/Slc8a2<tm1(cre)Hssh> PMID:12818181
- Cyfip1 (cytoplasmic FMR1 interacting protein 1): Cyfip1<tm1Yhj>/Cyfip1<+> PMID:26474913
- Btbd9 (BTB domain containing 9): Btbd9<tm1d(EUCOMM)Wtsi>/Btbd9<tm1d(EUCOMM)Wtsi> PMID:31715135
- Snph (syntaphilin): Snph<tm1Zhs>/Snph<tm1Zhs> PMID:18191227
- Nexmif (neurite extension and migration factor): Nexmif<tm1(KOMP)Wtsi>/Y PMID:31704787
- Syn1 (synapsin I): Syn1<tm1Sud>/Syn1<tm1Sud> PMID:7902212
- C3 (complement component 3): C3<tm1Crr>/C3<tm1Crr> PMID:26400934
- Dlg4 (discs large MAGUK scaffold protein 4): Dlg4<tm1Grnt>/Dlg4<tm1Grnt> PMID:9853749; Dlg4<tm1.1Tdoi>/Dlg4<tm1.1Tdoi> PMID:23268962
- Unc13c (unc-13 homolog C): Unc13c<tm1Bros>/Unc13c<tm1Bros> PMID:11150314
- Bace1 (beta-site APP cleaving enzyme 1): Bace1<tm1Pcw>/Bace1<tm1Pcw> PMID:16354928
- Ehmt1 (euchromatic histone methyltransferase 1): Ehmt1<tm1Yshk>/Ehmt1<+> PMID:23175442
- Shisa9 (shisa family member 9): Shisa9<tm1Mony>/Shisa9<tm1Mony> PMID:29343769
- Syt2 (synaptotagmin II): Syt2<tm1Sud>/Syt2<tm1Sud> PMID:17192432
- Ptprd (protein tyrosine phosphatase receptor type D): Ptprd<tm1Yiw>/Ptprd<tm1Yiw> PMID:10856223
- Snap25 (synaptosomal-associated protein 25): Snap25<tm2Mcw>/Snap25<tm2Mcw> PMID:15470145
- Rab3gap1 (RAB3 GTPase activating protein subunit 1): Rab3gap1<tm1Tkss>/Rab3gap1<tm1Tkss> PMID:16782817
- Stxbp5 (syntaxin binding protein 5 (tomosyn)): Stxbp5<tm1Ytk>/Stxbp5<tm1Ytk> PMID:18936251
- Ston2 (stonin 2): Ston2<tm1Vha>/Ston2<tm1Vha> PMID:23345427
- Stx1a (syntaxin 1A (brain)): Stx1a<tm1Migar>/Stx1a<+> PMID:24136198
- Cspg5 (chondroitin sulfate proteoglycan 5): Cspg5<tm1Fgr>/Cspg5<tm1Fgr> PMID:15848802
- Tnik (TRAF2 and NCK interacting kinase): Tnik<tm1Grnt>/Tnik<tm1Grnt> PMID:23035106
- Rimbp2 (RIMS binding protein 2): Rimbp2<tm1.2Geno>/Rimbp2<tm1.2Geno> PMID:27671655
- Spred1 (sprouty protein with EVH-1 domain 1, related sequence): Spred1<tm1Hiin>/Spred1<tm1Hiin> PMID:19118178
- Mapt (microtubule-associated protein tau): Mapt<tm1(Mecp2)Jae>/Mapt<tm1(Mecp2)Jae> PMID:22378884
- Ip6k1 (inositol hexaphosphate kinase 1): Ip6k1<em1Seyk>/Ip6k1<em1Seyk> PMID:32252022
- Add2 (adducin 2): Add2<tm1Llp>/Add2<tm1Llp> PMID:15728854
- Vamp2 (vesicle-associated membrane protein 2): Vamp2<tm1Sud>/Vamp2<+> PMID:26412491
- Foxp2 (forkhead box P2): Foxp2<R552H>/Foxp2<+> PMID:18328704
